Gene class: Single cell expression cluster 102: Non-specific - Mixed function
Species: Homo sapiens
Database: Human Protein Atlas

Genes (284):
AATF, ABCC1, ADAMTS13, AGAP5, AGPAT5, AKT3, APBA2, APOBEC3C, APOBEC3D, ARHGAP11A, ARHGAP17, ARHGAP27, ARL17A, ARL17B, ASF1B, ATAT1, BCAP29, BDH1, BDP1, BFAR, BMERB1, BORCS5, BTBD7, C2, CARS1,
CASP8AP2, CC2D1A, CCR6, CD79B, CDIP1, CDK11A, CDK3, CEACAM21, CENATAC, CEP63, CFP, CHD1L, CHORDC1, CHTF8, CIDEB, CLK2, CNOT3, COG5, COQ8A, CRK, CRLS1, CTAGE6, CTIF, CTNND1, DCAF15,
DCAF7, DCP1B, DDX51, DELE1, DGAT1, DLG5, DNAJC5, DUS4L, DUSP16, EEF2K, EEFSEC, EGLN1, EHMT2, ENSG00000259066, ENSG00000268083, ENSG00000284773, ENTREP3, ERI1, FAN1, FDFT1, FITM1, FLII, FNBP4, FOXO3B, GATAD2B,
GGNBP2, GJA10, GNL1, GOLGA8N, GP6, GPRASP3, GPSM3, GTF2H1, H2AC19, H2BK1, H3C4, HDAC8, HERC2, HLA-C, HLA-DOA, HLA-DOB, HNRNPL, HNRNPR, HPS1, HPS5, HSF1, HSPA1L, HSPA6, IBTK, IFI30,
IFNA13, IFRD1, IGKV2-30, IL11RA, IL27RA, INO80D, INPP5D, INTS3, ITCH, ITPK1, KANSL1, KAT6B, KIF26B, KIR3DL1, KIR3DL2, KLF13, KLRC4, KLRK1, KMT2A, KYAT1, L3MBTL1, LAT, LENG8, LGALS9C, LILRA6,
LILRB1, LILRB2, LRCH4, LRP6, LRRC37A2, LSM14A, LSMEM1, LSP1, LTB, LTB4R, LZTR1, MAD1L1, MAML1, MARF1, MC1R, MCM8, MDC1, MED20, MED22, MEPCE, METTL2B, METTL9, MICB, MLLT6, MOSMO,
MRNIP, MRPS5, MTMR9, MYO19, NAP1L4, NCR1, NDE1, NDUFS1, NIPA1, NIPA2, NOX5, NPIPA2, NPIPA7, NPIPB3, NRM, NSF, NUP160, NUP210, NXF2, OR10AC1, OR2T34, ORAI1, PABPN1, PARN, PBX2,
PCGF2, PDCD1, PDCD6, PDXDC1, PEX26, PHF1, PHRF1, PIGY, PILRB, PIP4K2B, PLCL2, PLEKHM1, POLA2, POLDIP3, POLR2A, POLR3E, PPM1B, PPP1R18, PRKACA, PRKAG1, PRPF8, PRRC2A, PTP4A3, PTPRC, PTPRCAP,
QRICH1, RAD17, RASA3, RBSN, RCAN1, RCC2, RFLNB, RFX1, RGL2, RHOA, RIGI, RNF125, RNF229, RPS6KA1, RRN3, RXRB, SAP25, SARS2, SDHA, SGPP1, SH3BP1, SINHCAF, SLC25A24, SLC25A26, SLC25A32,
SLC35G5, SLX1B, SMCR8, SMURF1, SNX14, SPNS1, STING1, STN1, SYNCRIP, SYNRG, TADA2A, TAF15, TAF4, TAMM41, TAP1, TAPBP, TBC1D9B, TCAF1, TCF20, THEMIS, TMEM217, TMEM50B, TNF, TNFSF13, TNK1,
TNKS, TOP3A, TOPORS, TPD52L2, TRAPPC12, TRGC1, TRIM26, TRIM27, TUBGCP5, USP49, VARS2, VPS52, VPS53, WDFY1, WDR81, XKR6, XNDC1N, YTHDC1, YWHAE, ZBTB4, ZKSCAN7, ZNF197, ZNF229, ZNF251, ZNF35,
ZNF568, ZNF623, ZNF66, ZNF707, ZNF773, ZNF780A, ZNF780B, ZNF85, ZYX
